Organism: Drosophila melanogaster
Source: Alliance of Genome Resources curated wild-type expression

Genes expressed here (2):
- Flo1 (Flotillin 1): (adult stage, immunohistochemistry) PMID:16154361
- Flo2 (Flotillin 2): (adult stage, immunohistochemistry) PMID:16154361

Further genes annotated to more specific terms (3):
CG42458, ChAT, VGlut

Structure: medulla tangential neuron
Tangential neuron of the optic lobe that projects and arborizes along the plane of one or more medulla layers.
Identifier: FBbt:00003836
Synonyms: medullary tangential neuron; Mt
Parent terms: is a optic lobe tangential neuron
Child terms with annotated genes: medulla tangential neuron Mt1 (1); medulla tangential neuron Mt4 (1); medulla tangential neuron Mt10 (1); medulla tangential neuron Mt11 (1); medulla tangential neuron ChaMtnew1 (1)
